# N-glycan trimming in the ER and Calnexin/Calreticulin cycle

Organism: Homo sapiens
Source: Harmonizome dataset Reactome Pathways 2014
Set type: pathway

Genes (13):
- CALR (calreticulin)
- CANX (calnexin)
- EDEM1 (ER degradation enhancing alpha-mannosidase like protein 1)
- EDEM2 (ER degradation enhancing alpha-mannosidase like protein 2)
- EDEM3 (ER degradation enhancing alpha-mannosidase like protein 3)
- GANAB (glucosidase II alpha subunit)
- MAN1B1 (mannosidase alpha class 1B member 1)
- MLEC (malectin)
- MOGS (mannosyl-oligosaccharide glucosidase)
- PDIA3 (protein disulfide isomerase family A member 3)
- PRKCSH (PRKCSH beta subunit of glucosidase II)
- UGGT1 (UDP-glucose glycoprotein glucosyltransferase 1)
- UGGT2 (UDP-glucose glycoprotein glucosyltransferase 2)

Link: http://www.reactome.org/PathwayBrowser/#/R-HSA-532668
